Aicardi-Goutieres syndrome
Drosophila melanogaster, Alliance of Genome Resources disease annotations

A syndrome that is a genetically heterogeneous encephalopathy characterized in its most severe form by cerebral atrophy, leukodystrophy, intracranial calcifications, chronic cerebrospinal fluid lymphocytosis, increased CSF alpha-interferon, and negative serologic investigations for common prenatal infections.

Identifier: DOID:0050629
Synonyms: AGS; Cree encephalitis; encephalopathy with basal ganglia calcification; familial infantile encephalopathy with intracranial calcification and chronic cerebrospinal fluid lymphocytosis; pseudotoxoplasmosis syndrome
Parent terms: is a autosomal genetic disease; is a basal ganglia calcification; is a syndrome; is a autoimmune disease of the nervous system; is a Nervous System Malformations
Evidence codes: IEA electronic annotation

Associated genes (6):
- CG11164 (uncharacterized protein): implicated via orthology, IEA based on RNASEH2B (Hsa)
- CG13690 (uncharacterized protein): implicated via orthology, IEA based on RNASEH2A (Hsa), RNH201 (Sce)
- CG30105 (uncharacterized protein): implicated via orthology, IEA based on RNASEH2C (Hsa)
- CG3165 (uncharacterized protein): implicated via orthology, IEA based on TREX1 (Hsa); IEA based on Trex1 (Mmu)
- fal (falten): implicated via orthology, IEA based on SAMHD1 (Hsa), samhd1a (Dre)
- Lsm11 (Lsm11): implicated via orthology, IEA based on LSM11 (Hsa)
